Organism: Homo sapiens
Source: Enrichr library GO Biological Process 2026
Set type: genes annotated to a Gene Ontology biological process
Resource: http://www.geneontology.org/

Genes (9):
D2HGDH LDHA LDHAL6A LDHAL6B LDHB LDHC LDHD PARK7 PER2

Gene list: Lactate Metabolic Process (GO:0006089)
